Sulfur amino acid metabolism
Homo sapiens, miEAA, miRPathDB Reactome mature

microRNAs (4):
hsa-miR-146a-3p, hsa-miR-193b-3p, hsa-miR-301a-5p, hsa-miR-4662a-3p
